auxotrophy (arginine)
Saccharomyces cerevisiae S288C, Saccharomyces Genome Database phenotype annotations

Parent terms: is a auxotrophy

Genes whose perturbation gives this phenotype (9):
- ARG1 (argininosuccinate synthase): null, classical genetics PMID:2897249
- ARG2 (acetyl-CoA:L-glutamate N-acetyltransferase): null, classical genetics PMID:10509023
- ARG3 (ornithine carbamoyltransferase): null, classical genetics PMID:3295876; null, classical genetics PMID:41108081
- ARG4 (argininosuccinate lyase ARG4): reduction of function, classical genetics PMID:29127264
- ARG56 (bifunctional acetylglutamate kinase/N-acetyl-gamma-glutamyl-phosphate reductase): unspecified, classical genetics PMID:1851947
- ARG7 (glutamate N-acetyltransferase): null, classical genetics, leaky phenotype, with some poor growth in the absence of arginine PMID:9428669
- ARG82 (inositol polyphosphate multikinase): null, classical genetics PMID:8043104; unspecified, classical genetics PMID:5434281
- CPA1 (carbamoyl-phosphate synthase (glutamine-hydrolyzing) CPA1): unspecified, classical genetics PMID:5856369
- CPA2 (carbamoyl-phosphate synthase (glutamine-hydrolyzing) CPA2): reduction of function, classical genetics PMID:8626695
